# DNMT1 (DNA methyltransferase 1)

Organism: Homo sapiens
Source: ChEA3 tissue library, ovary
Content: genes co-expressed with the factor in samples of this tissue

Co-expressed genes (300):
TCOF1, KIF18B, KHSRP, LINC02693, PTBP1, FAM216A, PHF19, CIT, LMNB2, PLK1, HNRNPM, DHFR, ZWINT, PSME3, PXN, ILF3, TUBG1, MPRIP, WDR5, CDC6, C9orf40, FOXM1, UHRF1, HMGA1, SSRP1,
PA2G4, BUB1, SIGMAR1, CDC20, RCC1, ESPL1, GTSE1, CENPO, NASP, PSMC3IP, EZH2, PKMYT1, CDC37, TYMS, RPRML, MCM4, CDK2, CDCA5, PRC1, KIF2C, PRR11, RRM2, TK1, NCAPG2, MCM10,
FANCA, TEAD4, TUBB4B, PRPS1, RECQL4, TPX2, ACTN1, RPA1, TONSL, CDCA8, PSRC1, AMOTL2, FEN1, MYO19, CDC45, SPINDOC, FABP5P7, ANKRD63, CCDC86, ENTR1, TROAP, TACC3, HSP90AA1, SUPT16H, DAZAP1,
INCENP, SNAPC2, PRRC2A, TRIM65, EIF3B, NUDC, PRPF8, CCNA2, CTPS1, SMPD4, ZYG11A, UBE2S, HNRNPAB, GATAD2A, MYBL2, GINS3, NETO2, MED22, LIG1, PELP1, GPRIN1, DLGAP5, RFC5, GNGT2, CORO1C,
HJURP, FUBP3, CLUH, CATSPERZ, SAE1, SMARCD1, SGTA, RACGAP1, GEMIN4, ASF1B, BUB1B, CDT1, CYP27B1, AFG2B, MAFA, PRDM13, UBAP2, LY6K, RAD51, PPM1G, MFAP1, EIF5A, ELOVL2, NKX2-1, MCM3,
SMARCA4, HNRNPUL1, CDC25A, ZNF174, KIF22, FOXD2, SLC7A6, CDC7, SHCBP1, PRMT5, LRRC59, KIF4A, ZMYND19, MCM2, KNSTRN, EXO1, EDC4, SNRPD1, KPNB1, RAP1GAP2, TCHP, ADARB1, CCDC116, UCK2, DCUN1D5,
CHAF1A, CNTROB, PAQR4, ZNF580, GRWD1, NMT1, RP11-497H16.5, RP11-227D13.2, HBQ1, CCNB1, CS, NOC2L, GABRA5, LHX6, SSTR5, SYNCRIP, ARHGEF39, LMNB1, BARHL2, ADAMTSL5, MAEA, ATAD3A, RASIP1, HNRNPD, KIF4B,
MCIDAS, CUZD1, VARS1, SRP68, RHOT1P1, MCM5, CARM1, MRPL12, HSPA9P1, PLD6, NOLC1, LAYN, NCLN, CTD-2054N24.1, MRPL48P1, MYO1C, EXOSC9, TUBA1C, LA16C-349E11.1, SRSF2, SPAG5, CAD, MLLT1, NUCLEOLIN, CENPIP1,
NLRP10, RFT1, ISL2, MCM6, TLCD3A, PRPF19, TMEM185B, RNF220, POLR3H, CCNF, NPW, TUBB, MRPS2, NOP9, ORC1, SAPCD2, UBXN1, ZCCHC18, RHOBTB3, COTL1, PKN3, MAP7D1, PIMREG, RCC2P7, RRP7A,
NLE1, JMJD6, OSTCP1, ELAVL1, TICRR, KPNA2, ARFIP2, POLD1, POLA2, PCNA, SRRT, SACK1D, LIMA1, EIF4A1P8, MTA2, NOC2LP2, DHX33, RPL23AP97, EIF4A1P9, MTHFD1, RP11-815J4.7, CDH24, ZYX, TNPO1P3, AURKA,
KIF20A, SUGT1P2, ARHGDIA, RPL23AP93, ALOX12P1, AC009274.6, DEFA10P, UBE2SP2, UNG, TUBB8P7, NEFH, GINS2, CNOT7P2, RPL23AP32, RP11-96L14.7, CDCA7, PARP1, MCM7, WDR76, UBE2G1, CTD-2057J6.2, ALX3, BIRC5, SRSF1, OR10AB1P,
H2AZ1, RAC1P6, AC112198.1, PRDM4, IGBP1P3, PFN1, MRM3, STIP1, GTF3C4, FDPSP8, OR7E101P, FXR2, RNPS1, FLII, BCL2L2-PABPN1, IGF2BP1, CAVIN1, GMNN, OR2T8, RP11-635O16.1, MSANTD2, RP5-828K20.1, TEDC2, RP11-206P5.1, RP11-261C10.8
